Organism: Homo sapiens
Source: Harmonizome dataset GO Molecular Function Annotations 2025
Set type: molecular function
Association: gene-molecular function associations from curated gene annotations
Measurement: association by literature curation

Genes (7):
BMP10, CSRP3, KCNE1, MYOZ1, MYOZ2, MYOZ3, TTR

Set: telethonin binding
Interacting selectively and non-covalently with telethonin, a protein found in the Z disc of striated muscle and which is a substrate of the titin kinase. (Gene Ontology, GO_0031433)
Link: http://amigo.geneontology.org/amigo/term/GO:0031433
